Cardiac Arrhythmia
Homo sapiens, DisGeNET, curated associations

UMLS: C0003811
Class: Disease or Syndrome

Associated genes (25):
- GJA1 (gap junction protein alpha 1): score 0.70; CTD; 2 papers
- KCNH2 (potassium voltage-gated channel subfamily H member 2): score 0.50; CTD; 3 papers
- OPRK1 (opioid receptor kappa 1): score 0.50; CTD; 1 papers
- CACNA1C (calcium voltage-gated channel subunit alpha1 C): score 0.38; CTD; 1 papers
- ACE (angiotensin I converting enzyme): score 0.38; CTD; 1 papers
- KCNJ2 (potassium inwardly rectifying channel subfamily J member 2): score 0.37; CTD; 2 papers
- AGT (angiotensinogen): score 0.33; CTD; 2 papers
- EDN1 (endothelin 1): score 0.33; CTD; 2 papers
- HTR4 (5-hydroxytryptamine receptor 4): score 0.33; CTD; 1 papers
- KCND3 (potassium voltage-gated channel subfamily D member 3): score 0.32; GENOMICS_ENGLAND; 1 papers
- PPP1R1A (protein phosphatase 1 regulatory inhibitor subunit 1A): score 0.32; CTD; 1 papers
- POPDC1 (popeye domain cAMP effector 1): score 0.32; GENOMICS_ENGLAND; 1 papers
- CTNNA3 (catenin alpha 3): score 0.31; GENOMICS_ENGLAND; 0 papers
- AVP (arginine vasopressin): score 0.30; CTD; 1 papers
- CACNA2D1 (calcium voltage-gated channel auxiliary subunit alpha2delta 1): score 0.30; GENOMICS_ENGLAND; 1 papers
- ESR2 (estrogen receptor 2): score 0.30; CTD; 1 papers
- GYG1 (glycogenin 1): score 0.30; CTD; 1 papers
- KCNJ8 (potassium inwardly rectifying channel subfamily J member 8): score 0.30; GENOMICS_ENGLAND; 1 papers
- KNG1 (kininogen 1): score 0.30; CTD; 1 papers
- OPRL1 (opioid related nociceptin receptor 1): score 0.30; CTD; 1 papers
- PTGS2 (prostaglandin-endoperoxide synthase 2): score 0.30; CTD; 1 papers
- SLC22A5 (solute carrier family 22 member 5): score 0.30; GENOMICS_ENGLAND; 1 papers
- TRH (thyrotropin releasing hormone): score 0.30; CTD; 1 papers
- CNNM2 (cyclin and CBS domain divalent metal cation transport mediator 2): score 0.30; CTD; 1 papers
- SGO1 (shugoshin 1): score 0.30; CTD; 1 papers
